Organism: Homo sapiens
Source: miEAA, miRPathDB GO Biological process mature

microRNAs (1):
- hsa-miR-212-3p

microRNA set: endosome organization
